GO term: inner dense plaque of desmosome
Species: Gallus gallus
Database: Gene Ontology annotations
Description: The desmosomal part containing the C-termini of desmoplakins which interact with the keratin intermediate filaments, serving to tether the intermediate filaments to the plasma membrane.
Identifier: GO:0090637
Parent terms: is a cellular anatomical structure; part of desmosome
Aspect: cellular component
Evidence codes: IDA direct assay

Genes annotated directly (2):
- ACTN1 (actinin, alpha 1): located in, IDA (part of gizzard smooth muscle) PMID:6799520
- VCL (vinculin): located in, IDA PMID:6799520
